# Hypohidrotic ectodermal dysplasia with immunodeficiency ORPHA:98813

Organism: Homo sapiens
Source: Enrichr library Orphanet Augmented 2021
Set type: genes associated with a disease
Resource: http://www.orphadata.org/

Genes (102):
- ABTB1 (ankyrin repeat and BTB domain containing 1)
- ADAM8 (ADAM metallopeptidase domain 8)
- ADGRE5 (adhesion G protein-coupled receptor E5)
- ARAF (A-Raf proto-oncogene, serine/threonine kinase)
- ARHGAP45 (Rho GTPase activating protein 45)
- ARHGEF1 (Rho guanine nucleotide exchange factor 1)
- ARID5A (AT-rich interaction domain 5A)
- ARPC1B (actin related protein 2/3 complex subunit 1B)
- ARRDC2 (arrestin domain containing 2)
- BATF (basic leucine zipper ATF-like transcription factor)
- BCL2A1 (BCL2 related protein A1)
- BCL3 (BCL3 transcription coactivator)
- CARD19 (caspase recruitment domain family member 19)
- CCL4 (C-C motif chemokine ligand 4)
- CIB1 (calcium and integrin binding 1)
- CIMAP1B (ciliary microtubule associated protein 1B)
- CNPY3 (canopy FGF signaling regulator 3)
- CSRNP1 (cysteine and serine rich nuclear protein 1)
- EFHD2 (EF-hand domain family member D2)
- EHD1 (EH domain containing 1)
- ELL (elongation factor for RNA polymerase II)
- FERMT3 (FERM domain containing kindlin 3)
- GADD45B (growth arrest and DNA damage inducible beta)
- GMIP (GEM interacting protein)
- GPR108 (G protein-coupled receptor 108)
- GPSM3 (G protein signaling modulator 3)
- HCG4P11 (HLA complex group 4 pseudogene 11)
- HCST (hematopoietic cell signal transducer)
- ICAM3 (intercellular adhesion molecule 3)
- IFI30 (IFI30 lysosomal thiol reductase)
- IFI35 (interferon induced protein 35)
- IGFLR1 (IGF like family receptor 1)
- IKBKG (inhibitor of nuclear factor kappa B kinase regulatory subunit gamma)
- IL15RA (interleukin 15 receptor subunit alpha)
- IL4R (interleukin 4 receptor)
- IRF1 (interferon regulatory factor 1)
- IRF7 (interferon regulatory factor 7)
- IRF9 (interferon regulatory factor 9)
- ISG20 (interferon stimulated exonuclease gene 20)
- ITGB2 (integrin subunit beta 2)
- JUNB (JunB proto-oncogene, AP-1 transcription factor subunit)
- LSP1 (lymphocyte specific protein 1)
- LTB (lymphotoxin beta)
- MAP2K3 (mitogen-activated protein kinase kinase 3)
- MAP3K8 (mitogen-activated protein kinase kinase kinase 8)
- MYD88 (MYD88 innate immune signal transduction adaptor)
- NCF1C (neutrophil cytosolic factor 1C (pseudogene))
- NFKB1 (nuclear factor kappa B subunit 1)
- NFKB2 (nuclear factor kappa B subunit 2)
- NFKBIA (NFKB inhibitor alpha)
- NFKBID (NFKB inhibitor delta)
- NFKBIE (NFKB inhibitor epsilon)
- NINJ1 (ninjurin 1)
- NLRC5 (NLR family CARD domain containing 5)
- NR1H2 (nuclear receptor subfamily 1 group H member 2)
- OASL (2'-5'-oligoadenylate synthetase like)
- ORAI1 (ORAI calcium release-activated calcium modulator 1)
- OSM (oncostatin M)
- PARP10 (poly(ADP-ribose) polymerase family member 10)
- PIM3 (Pim-3 proto-oncogene, serine/threonine kinase)
- PLK3 (polo like kinase 3)
- POLD4 (DNA polymerase delta 4, accessory subunit)
- PSMB10 (proteasome 20S subunit beta 10)
- PSME1 (proteasome activator subunit 1)
- RASSF1 (Ras association domain family member 1)
- RELA (RELA proto-oncogene, NF-kB subunit)
- RELB (RELB proto-oncogene, NF-kB subunit)
- RGS19 (regulator of G protein signaling 19)
- RHBDF2 (rhomboid 5 homolog 2)
- RHOG (ras homolog family member G)
- RNF166 (ring finger protein 166)
- RNPEPL1 (arginyl aminopeptidase like 1)
- S1PR4 (sphingosine-1-phosphate receptor 4)
- SCO2 (synthesis of cytochrome C oxidase 2)
- SHKBP1 (SH3KBP1 binding protein 1)
- SIPA1 (signal-induced proliferation-associated 1)
- SIRT7 (sirtuin 7)
- SLC10A3 (solute carrier family 10 member 3)
- SQOR (sulfide quinone oxidoreductase)
- STK10 (serine/threonine kinase 10)
- STX11 (syntaxin 11)
- STX4 (syntaxin 4)
- TAP1 (transporter 1, ATP binding cassette subfamily B member)
- TAPBP (TAP binding protein)
- TAPBPL (TAP binding protein like)
- TBC1D10A (TBC1 domain family member 10A)
- TCIRG1 (T cell immune regulator 1, ATPase H+ transporting V0 subunit a3)
- TICAM1 (TIR domain containing adaptor molecule 1)
- TINF2 (TERF1 interacting nuclear factor 2)
- TNF (tumor necrosis factor)
- TNFAIP3 (TNF alpha induced protein 3)
- TNFRSF4 (TNF receptor superfamily member 4)
- TNIP1 (TNFAIP3 interacting protein 1)
- TNIP2 (TNFAIP3 interacting protein 2)
- TRADD (TNFRSF1A associated via death domain)
- TREX1 (three prime repair exonuclease 1)
- TYK2 (tyrosine kinase 2)
- TYMP (thymidine phosphorylase)
- VASP (vasodilator stimulated phosphoprotein)
- ZC3H12A (zinc finger CCCH-type containing 12A)
- ZFP36 (ZFP36 zinc finger CCCH-type)
- ZNF524 (zinc finger protein 524)
